Organism: Homo sapiens
Source: Enrichr library PFOCR Pathways 2023
Set type: genes read from a pathway figure of a published paper
Resource: https://pfocr.wikipathways.org/

Genes (10):
COCH, GSK3B, IGF1, INS, INS2, IRS1, MTOR, PDK1, PDK2, RICTOR

Set: PMC2649265 F8
Study: PMC2649265
